Organism: Mus musculus
Source: miEAA, miRWalk GO mature

microRNAs (21):
- mmu-miR-124-3p
- mmu-miR-149-5p
- mmu-miR-34b-5p
- mmu-miR-24-3p
- mmu-miR-125b-5p
- mmu-miR-297a-5p
- mmu-miR-1a-3p
- mmu-miR-324-3p
- mmu-miR-30e-5p
- mmu-miR-145a-5p
- mmu-miR-15a-5p
- mmu-mir-29a
- mmu-miR-181a-5p
- mmu-miR-155-5p
- mmu-miR-340-5p
- mmu-miR-362-5p
- mmu-miR-7b-5p
- mmu-miR-122-5p
- mmu-miR-758-3p
- mmu-miR-9-5p
- mmu-miR-425-5p

microRNA set: GO0005159 insulin like growth factor receptor binding
